Organism: Homo sapiens
Source: Enrichr library GTEx Tissues V8 2023
Set type: genes expressed above or below average in a tissue or tissue sample
Resource: https://gtexportal.org/home/

Up-regulated or higher (100):
- AFAP1L2 (actin filament associated protein 1 like 2)
- ATP13A4 (ATPase 13A4)
- BMP8A (bone morphogenetic protein 8a)
- C16orf89 (chromosome 16 open reading frame 89)
- CLN5 (CLN5 lysosomal BMP synthase)
- COL23A1 (collagen type XXIII alpha 1 chain)
- CPQ (carboxypeptidase Q)
- CRYGN (crystallin gamma N)
- CTSB (cathepsin B)
- CYTH2 (cytohesin 2)
- DAPK2 (death associated protein kinase 2)
- DIO1 (iodothyronine deiodinase 1)
- DRC11 (dynein regulatory complex subunit 11)
- DUOX2 (dual oxidase 2)
- EPOR (erythropoietin receptor)
- EXOC3L2 (exocyst complex component 3 like 2)
- FLT4 (fms related receptor tyrosine kinase 4)
- FOXE1 (forkhead box E1)
- FRAS1 (Fraser extracellular matrix complex subunit 1)
- FREM2 (FRAS1 related extracellular matrix 2)
- FSCN2 (fascin actin-bundling protein 2, retinal)
- GAL3ST3 (galactose-3-O-sulfotransferase 3)
- GFRA2 (GDNF family receptor alpha 2)
- GOLGA8M (golgin A8 family member M)
- GOLGA8Q (golgin A8 family member Q)
- GOLGA8R (golgin A8 family member R)
- GRK1 (G protein-coupled receptor kinase 1)
- HHEX (hematopoietically expressed homeobox)
- HIRA (histone cell cycle regulator)
- HOOK3 (hook microtubule tethering protein 3)
- IFT140 (intraflagellar transport 140)
- IL15 (interleukin 15)
- INPP5J (inositol polyphosphate-5-phosphatase J)
- ISM1 (isthmin 1)
- IVD (isovaleryl-CoA dehydrogenase)
- IYD (iodotyrosine deiodinase)
- KCNC3 (potassium voltage-gated channel subfamily C member 3)
- KCNJ16 (potassium inwardly rectifying channel subfamily J member 16)
- KLHL14 (kelch like family member 14)
- KNSTRN (kinetochore localized astrin (SPAG5) binding protein)
- LCN12 (lipocalin 12)
- LIPG (lipase G, endothelial type)
- LIPI (lipase I)
- LPCAT2 (lysophosphatidylcholine acyltransferase 2)
- LRP2 (LDL receptor related protein 2)
- MGAT4C (MGAT4 family member C)
- MPPED2 (metallophosphoesterase domain containing 2)
- MROH1 (maestro heat like repeat family member 1)
- MSANTD2 (Myb/SANT DNA binding domain containing 2)
- MT1F (metallothionein 1F)
- MUC15 (mucin 15, cell surface associated)
- NKX2-1 (NK2 homeobox 1)
- NPNT (nephronectin)
- OR2A1 (olfactory receptor family 2 subfamily A member 1)
- PABPC1L (poly(A) binding protein cytoplasmic 1 like)
- PAX8 (paired box 8)
- PBX4 (PBX homeobox 4)
- PDE8B (phosphodiesterase 8B)
- PKHD1L1 (PKHD1 like 1)
- PLA2G6 (phospholipase A2 group VI)
- PLA2R1 (phospholipase A2 receptor 1)
- PLEKHH1 (pleckstrin homology, MyTH4 and FERM domain containing H1)
- PLVAP (plasmalemma vesicle associated protein)
- PPP1R13B (protein phosphatase 1 regulatory subunit 13B)
- PRKX (protein kinase cAMP-dependent X-linked catalytic subunit)
- PRTG (protogenin)
- RCBTB1 (RCC1 and BTB domain containing protein 1)
- RGL3 (ral guanine nucleotide dissociation stimulator like 3)
- RHPN1 (rhophilin Rho GTPase binding protein 1)
- S100A5 (S100 calcium binding protein A5)
- SALL1 (spalt like transcription factor 1)
- SALL4 (spalt like transcription factor 4)
- SCX (scleraxis bHLH transcription factor)
- SHISA2 (shisa family member 2)
- SLC12A8 (solute carrier family 12 member 8)
- SLC16A11 (solute carrier family 16 member 11)
- SLC17A5 (solute carrier family 17 member 5)
- SLC25A29 (solute carrier family 25 member 29)
- SLC26A4 (solute carrier family 26 member 4)
- SLC26A7 (solute carrier family 26 member 7)
- SLC4A11 (solute carrier family 4 member 11)
- SLC5A8 (solute carrier family 5 member 8)
- SNX1 (sorting nexin 1)
- SNX22 (sorting nexin 22)
- SORD (sorbitol dehydrogenase)
- SUCNR1 (succinate receptor 1)
- TFF3 (trefoil factor 3)
- TG (thyroglobulin)
- TPMT (thiopurine S-methyltransferase)
- TPO (thyroid peroxidase)
- TRIB1 (tribbles pseudokinase 1)
- TSHR (thyroid stimulating hormone receptor)
- VEGFA (vascular endothelial growth factor A)
- WDR72 (WD repeat domain 72)
- ZBED2 (zinc finger BED-type containing 2)
- ZNF114 (zinc finger protein 114)
- ZNF486 (zinc finger protein 486)
- ZNF737 (zinc finger protein 737)
- ZNF804B (zinc finger protein 804B)
- ZNF90 (zinc finger protein 90)

Set: Thyroid Female 50-59
